Compound: TRIAPINE
Species: Homo sapiens
Database: Probes & Drugs

Targets (4):
- RRM2B (ribonucleotide reductase regulatory TP53 inducible subunit M2B): inhibitor; biochemical pActivity 5.92; drug target
- RRM2 (ribonucleotide reductase regulatory subunit M2): modulator; biochemical pActivity 6.73
- RRM1 (ribonucleotide reductase catalytic subunit M1): inhibitor; biochemical pActivity 5.92; drug target
- CISD1 (CDGSH iron sulfur domain 1): biochemical pActivity 5.72
